Organism: Mus musculus
Source: Gene Ontology annotations
Aspect: molecular function
Evidence codes: IDA direct assay; IEA electronic annotation; ISO sequence orthology

Genes annotated directly (5):
- Pparg (peroxisome proliferator activated receptor gamma): enables, ISO
- Armc10 (armadillo repeat containing 10): enables, ISO
- Psmc3ip (proteasome (prosome, macropain) 26S subunit, ATPase 3, interacting protein): enables, ISO
- Prox1 (prospero homeobox 1): enables, IEA; ISO
- Rxra (retinoid X receptor alpha): enables, IEA; ISO

Shown not to apply (1):
- Atxn2 (ataxin 2): enables, IDA PMID:9668173

GO term: DNA binding domain binding
Binding to a protein's DNA binding domain (DBD).
Identifier: GO:0050692
Synonyms: DBD binding
Parent terms: is a protein domain specific binding
